Exfoliative dermatitis
Homo sapiens, Enrichr library Rare Diseases AutoRIF Gene Lists

Set type: genes associated with a disease
Resource: https://amp.pharm.mssm.edu/geneshot/

Genes (176):
ABHD5 ACD ACE ACR AFP AIDA AIRE ALB ALK ALOX15 ANG APCS ATP7A BAD BCR BNC2 BOLL C1R C1S C3 C4B C5 C6 C6orf15 C7
C9 CA2 CAD CARD9 CASP1 CBL CCHCR1 CCL17 CCR4 CCR5 CD164 CD19 CD1A CD1D CD2 CD27 CD28 CD36 CD4 CD5 CD68 CD69 CD7 CD8A CDSN
CEACAM5 CFP CGA CHM CHST8 CRP CSTA CTAGE1 CTNNB1 CXCR3 DDC DDT DLST DPP4 DSC1 DSG1 DSP DST EBP EGF EGFR FAS FES FIP1L1 FLG
FLG2 FOXP3 GAN GAST GATA3 GJB2 GJB3 GPT HAL HCG22 HLA-A HLA-B HLA-C HP ICAM1 IGFBP3 IL10 IL13 IL17C IL18 IL36G ITCH JUNB KIR2DL2 KIR3DL1
KIR3DL2 KIT KLK14 KLK5 KLK7 KMO KRAS KRT1 KRT10 KRT14 KRT5 LAT LEPR MAL MARK2 MARS1 MIF MKI67 MSN MST1 MUSK MYC MYCBP NODAL NPS
NR1H3 NRM OLAH OMP OTC PALM PDCD1 PDGFRA PIGG PIP PLS3 PNP POMC PRKN PRL PSD PSORS1C1 PSORS1C2 PTGS2 PTPRC RAG1 RAG2 RAN RARA REN
SCT SMO SMPD1 SPINK5 SPINK6 SPINK9 SRI ST14 STAT3 STAT4 STRADA TARS1 TBX21 TCF19 TG TGM1 TGM5 TLE5 TNF TOX TP53 TP63 TRH TSLP VEGFA
VIT
